# ZNF214 (zinc finger protein 214)

Organism: Homo sapiens
Source: ChEA3 tissue library, brain
Content: genes co-expressed with the factor in samples of this tissue

Co-expressed genes (300):
VN1R65P, TMCO6, NOP16, MECOM, PUF60, COG7, CACNA2D4, CENPI, HSPE1P7, RP4-609E1.2, CYCSP28, LY6G6F, RP11-402D21.3, DUTP4, MTHFD2, RP11-395C17.1, LAMB4, ABHD14B, RP11-709A23.2, PDZD9, KLRC1, DUX4L28, LRRC77P, RP11-556O9.3, RP11-28O3.1,
HDHD5, DUS2, PTTG1, PDGFD, UQCC4, ZNF468, CTD-2583A14.10, TGIF2LY, COL11A1, RP11-167P22.4, RP11-672A2.7, ERN1, CCNT1, RP11-751L19.1, RNF8, POLRMT, RP11-740N7.3, CLEC3A, DAMA-236L13.19, CTD-2593A12.2, GS1-184P14.2, RPL26P3, HTR3B, UPK3BP1, AE000660.4,
ZNF45, PHF11, AC004019.10, LRRC61, TMEM52B, CELA3B, BNIP3P17, RP11-126O22.1, SUMO2P16, FFAR1, RBM17P4, SPDYE8, DAPP1, SKAP1, TOMM20P1, RP11-741G21.1, DNAJC19P6, RP11-383G6.4, C22orf31, RP11-56H16.1, CCDC102A, OR51B8P, CTD-2179L22.1, SPDYE11, CPAP,
MRPS33P2, NPAP1, SPDYE9, GNL3, TCEANC2, RP11-350G24.2, NOTCH2NLA, RP11-480O10.2, NEIL3, CENPO, SLCO6A1, ZNF644, RPS26P15, TRPM8, ZNF786, AC006116.22, AGO3, OTX1, CNOT9, HSP90AB1, RPL17P35, RPS15AP32, TAS2R18P, DNAI7, CDRT15P1,
MTG1, AC079809.2, TIGD1, CDC27, RIMKLBP1, UBA3, AP1S3, CDH17, MTND4P34, ANKRA2, SRSF6, PTPN7, GOLGA6L17P, BTF3P6, DCLRE1C, CTD-2515H24.1, PKD1L2, ASB8, HTR1DP1, IFNK, VNN2, NEURL3, SLC6A14, THRAP3, CA1,
TOGARAM2, RP11-461G12.2, TOP3B, ADAM3A, ABCG5, RP11-411B10.4, CENPL, SPAG11B, CDH26, DCLRE1A, RPL4P5, NLRP3, NCF1, HSP90AB7P, TGM5, CKS2, TMEM64, RP11-462D18.2, KCNE1, RP11-95J11.1, KDM6A, ZNF440, EIF4E, RP11-445J14.1, TMPRSS11F,
RP11-598D12.4, NHEJ1, BNIP3P10, RP1-261D10.1, RP1-217P22.2, ZNF286A, ECT2, BSND, TTK, IFNLR1, MIER1, TTC9, ACOT4, RP11-87N24.1, RPL3L, TRIM58, KLF8, HNRNPCP1, OR4C10P, TMEM150B, PHB1, DOCK8, DHTKD1, RP11-757C15.4, POLR2I,
GGTLC2, WFDC1, R3HCC1L, RP11-166O4.4, FRYL, GNAI3, PROM2, TMEM236, CTA-331F8.1, AL353898.1, LRRC74B, NEDD8, HRG, OR2A9P, RP11-572P18.1, THUMPD1, CIART, RP11-472F14.4, UOX, CSPG4P12, KLHL31, FCAMR, MMS22L, TMEM203, OR10H1,
GPATCH2, MLANA, OSGEP, LDLRAD1, MLKL, ZNF311, CLDN12, CSNK1A1, TTC32, ABO, LBP, RINL, MRAP2, NBEAL1, MT4, WDHD1, RP11-1277A3.2, LY6G6D, RP11-638I2.10, SORBS2, SRSF10, HCAR1, TRIM61, PDS5B, REEP4,
RP11-63P12.2, C10orf55, FBXO5, CCDC141, CDC23, ZMYM1, RAD51B, RP11-310N16.1, RP11-613H2.1, ZNF208, NUP35, ZFP30, LDHAL6CP, RP11-576C12.1, RP11-460N20.3, AC130709.1, IYD, TMEM184A, CDC25C, FAM219B, GPX7, ZC3H11D, PCMTD1P2, DUSP19, SLC29A4,
ZNF876P, AC073065.3, TENT4B, SFTPB, CTC-359D24.3, RAB33B, MAPK1IP1L, RP3-449O17.1, DGKE, PTCD3, TSPAN6, EFHC1, GUSBP9, CPT1C, HMGA2, LCLAT1, SMIM22, HDC, PAM, CTD-2555K7.1, DCUN1D1, AC008072.1, HCFC2P1, CDK13, CTD-2651B20.5,
RDH16, PM20D2, ZNF518A, RP11-386I23.1, NAA25, METTL3, NCMAP, EFCAB12, COX7A2, TMEM88, LDHB, CCDC62, TOR1AIP2, DPYSL2, TRIOBP, RP11-885L14.1, ZNF791, MTF2, BRAFP1, RPL7, NUDT19P5, PFDN1, RP11-203I2.2, PATL2, CMTR2
